Organism: Homo sapiens
Source: MSigDB 2026.2.Hs, Human Phenotype Ontology

Members (6):
SLC2A1, TBK1, TICAM1, TLR3, TRAF3, UNC93B1

Gene list: HP_ABNORMAL_CSF_GLUCOSE_CONCENTRATION
Abnormal CSF glucose concentration. A deviation from normal concentration of glucose content in the cerebrospinal fluid. []
Exact source: HP:0031884
